# cAMP catabolic process

Organism: Drosophila melanogaster
Source: Gene Ontology annotations
Aspect: biological process
Evidence codes: IEA electronic annotation

The chemical reactions and pathways resulting in the breakdown of the nucleotide cAMP (cyclic AMP, adenosine 3',5'-cyclophosphate).

Genes annotated directly (2):
- dnc (dunce): involved in, IEA
- Pde8 (Phosphodiesterase 8): involved in, IEA

Identifier: GO:0006198
Synonyms: 3',5' cAMP catabolic process; 3',5' cAMP catabolism; 3',5'-cAMP catabolic process; 3',5'-cAMP catabolism; adenosine 3',5'-cyclophosphate catabolic process; adenosine 3',5'-cyclophosphate catabolism
Parent terms: is a purine ribonucleotide catabolic process; is a cyclic nucleotide catabolic process; is a cAMP metabolic process
